chromatin assembly (GO:0031497)
Caenorhabditis elegans, WormEnrichr library Coexpression Predicted GO Biological Process 2018

Set type: genes predicted for the term from their co-expression with genes already linked to it

Genes (24):
ani-1, bud-31, cup-14, efl-1, hcp-6, his-10, his-11, his-16, his-2, his-26, his-38, his-4, his-40, his-48, his-67, his-68, icp-1, lgg-3, mcm-10, par-2, phf-10, srh-286, unc-71, zen-4
